# RNA nuclear export complex

Organism: Bos taurus
Source: Gene Ontology annotations
Aspect: cellular component
Evidence codes: IEA electronic annotation

A complex which usually consists of three components, e.g. in Xenopus and yeast, the export receptor CRM1 (also known as exportin 1), the Ran protein and any RNA with a nuclear export sequence (NES). The complex acts to export RNA molecules with a NES from the nucleus through a nuclear pore.

Genes annotated directly (1):
- XPO5 (exportin 5): part of, IEA

Identifier: GO:0042565
Parent terms: is a nucleocytoplasmic transport complex
